Hermansky-Pudlak syndrome 3
Homo sapiens, Rat Genome Database disease ontology annotations

A Hermasky-Pudlak syndrome that has material basis in homozygous or compound heterozygous mutation in the HPS3 gene on chromosome 3q24.

Identifier: DOID:0060541
Synonyms: HPS3; HPS3-RELATED DISORDERS
Parent terms: is a Hermansky-Pudlak syndrome
Evidence codes: IAGP association of genotype and phenotype; ISS sequence or structural similarity

Genes annotated directly (1):
- HPS3 (HPS3 biogenesis of lysosomal organelles complex 2 subunit 1): IAGP from ClinVar; IAGP from OMIM; IAGP from ClinVar PMID:11590544; 5 more
